atopic dermatitis
Homo sapiens, Alliance of Genome Resources disease annotations

An allergic contact dermatitis that is a chronically relapsing inflammatory allergic response located in the skin that causes itching and flaking.

Identifier: DOID:3310
Synonyms: allergic dermatitis; ATOD; atopic dermatitides; atopic eczema; atopic neurodermatitides; atopic neurodermatitis
Parent terms: is a allergic contact dermatitis; is a Immediate Hypersensitivity; is a Genetic Skin Diseases
Child terms with annotated genes: atopic dermatitis 2 (1)
Evidence codes: IAGP association of genotype and phenotype; IDA direct assay; IEA electronic annotation; IEP expression pattern

Associated genes (75):
- IL13RA1 (interleukin 13 receptor subunit alpha 1): marker, IEP PMID:14527737
- TRAF3IP2 (TRAF3 interacting protein 2): implicated via orthology, IEA based on Traf3ip2 (Mmu)
- CCL26 (C-C motif chemokine ligand 26): marker, IEP PMID:14616792
- NGFR (nerve growth factor receptor): marker, IEP PMID:16586073
- TSLP (thymic stromal lymphopoietin): marker, IEP PMID:20624642 | implicated, IDA PMID:24341479 | implicated via orthology, IEA based on Tslp (Mmu)
- DOCK8 (dedicator of cytokinesis 8): implicated, IAGP PMID:22476911
- GSTP1 (glutathione S-transferase pi 1): implicated, IAGP PMID:20674822; IAGP PMID:19842992
- FLG (filaggrin): implicated, IAGP PMID:21219289; IAGP PMID:18073125; IAGP PMID:19538357; 2 more
- PCDH1 (protocadherin 1): implicated, IAGP PMID:23988763
- SHARPIN (SHANK associated RH domain interactor): implicated via orthology, IEA based on Sharpin (Mmu)
- CCL20 (C-C motif chemokine ligand 20): marker, IEP PMID:11133838
- BDNF (brain derived neurotrophic factor): marker, IEP PMID:17073871; IEP PMID:17845420 | implicated, IAGP PMID:19522715
- MBL2 (mannose binding lectin 2): implicated, IAGP PMID:20642202
- F2 (coagulation factor II, thrombin): marker, IEP PMID:21488867
- IL32 (interleukin 32): marker, IEP PMID:28301691
- GSTT1 (glutathione S-transferase theta 1): implicated, IAGP PMID:19842992
- TLR4 (toll like receptor 4): implicated, IAGP PMID:23821954 | marker, IEP PMID:19764566
- WASL (WASP like actin nucleation promoting factor): implicated via orthology, IEA based on Wasl (Mmu)
- GSTM1 (glutathione S-transferase mu 1): implicated, IAGP PMID:21176116; IAGP PMID:20674822
- CCR5 (C-C motif chemokine receptor 5): marker, IEP PMID:16449815
- CLDN1 (claudin 1): implicated via orthology, IEA based on Cldn1 (Mmu) | marker, IEP PMID:21163515 | implicated, IAGP PMID:21163515
- IL4 (interleukin 4): marker, IEP PMID:8363440 | implicated via orthology, IEA based on Il4 (Mmu) | implicated, IAGP PMID:9643293
- IL13RA2 (interleukin 13 receptor subunit alpha 2): marker, IEP PMID:21462799
- COL6A5 (collagen type VI alpha 5 chain): implicated, IAGP PMID:17850181
- TLR2 (toll like receptor 2): implicated, IDA PMID:17531301; IAGP PMID:22032785; IAGP PMID:19627277
- TLR7 (toll like receptor 7): implicated, IAGP PMID:18682521
- IL5 (interleukin 5): marker, IEP PMID:22299064
- ADAM17 (ADAM metallopeptidase domain 17): implicated via orthology, IEA based on Adam17 (Mmu)
- NAT2 (N-acetyltransferase 2): implicated, IAGP PMID:16224574
- RELB (RELB proto-oncogene, NF-kB subunit): implicated via orthology, IEA based on Relb (Mmu)
- CTLA4 (cytotoxic T-lymphocyte associated protein 4): marker, IEP PMID:22357516 | implicated, IAGP PMID:16445777
- TMEM79 (transmembrane protein 79): implicated via orthology, IEA based on Tmem79 (Mmu)
- CCL27 (C-C motif chemokine ligand 27): marker, IEP PMID:12642842
- IFNG (interferon gamma): marker, IEP PMID:22101570
- HAVCR1 (hepatitis A virus cellular receptor 1): implicated, IAGP PMID:16940744; IAGP PMID:16159638
- CX3CL1 (C-X3-C motif chemokine ligand 1): marker, IEP PMID:15131578
- CX3CR1 (C-X3-C motif chemokine receptor 1): marker, IEP PMID:15131578
- FCGR2A (Fc gamma receptor IIa): marker, IEP PMID:7564170
- IL2 (interleukin 2): implicated, IDA PMID:7547077; IDA PMID:1673687; IAGP PMID:16333313 | marker, IEP PMID:16672002
- MS4A2 (membrane spanning 4-domains A2): implicated, IAGP PMID:8817330
- NGF (nerve growth factor): marker, IEP PMID:17073871
- SHOC2 (SHOC2 leucine rich repeat scaffold protein): implicated, IAGP PMID:20882035
- IL17A (interleukin 17A): marker, IEP PMID:18432274
- CDSN (corneodesmosin): marker, IEP PMID:21211653
- TRPV3 (transient receptor potential cation channel subfamily V member 3): implicated via orthology, IEA based on Trpv3 (Mmu)
- NFKBIZ (NFKB inhibitor zeta): implicated via orthology, IEA based on Nfkbiz (Mmu)
- CASP8 (caspase 8): implicated via orthology, IEA based on Casp8 (Mmu)
- TIMD4 (T cell immunoglobulin and mucin domain containing 4): implicated, IAGP PMID:16940744
- IL18 (interleukin 18): implicated, IAGP PMID:17517100; IAGP PMID:22840759 | marker, IEP PMID:15317323 | implicated via orthology, IEA based on Il18 (Mmu)
- TGFB1 (transforming growth factor beta 1): implicated, IAGP PMID:11496247
- CCR3 (C-C motif chemokine receptor 3): marker, IEP PMID:16449815
- NTRK1 (neurotrophic receptor tyrosine kinase 1): marker, IEP PMID:18647313
- PHF11 (PHD finger protein 11): implicated, IAGP PMID:15674390
- C3 (complement C3): marker, IEP PMID:3923750
- CLDN23 (claudin 23): marker, IEP PMID:21163515
- APOE (apolipoprotein E): implicated, IDA PMID:19116453
- SPINK5 (serine peptidase inhibitor Kazal type 5): implicated, IAGP PMID:11544479; IAGP PMID:12752122; IAGP PMID:14551605; 1 more
- NOD1 (nucleotide binding oligomerization domain containing 1): implicated, IAGP PMID:15990792
- VDR (vitamin D receptor): implicated, IAGP PMID:23034014
- NFKBIA (NFKB inhibitor alpha): implicated via orthology, IEA based on Nfkbia (Mmu)
- IL21R (interleukin 21 receptor): marker, IEP PMID:19075398
- IL17F (interleukin 17F): marker, IEP PMID:26155368
- TNF (tumor necrosis factor): implicated, IAGP PMID:22533231
- HNMT (histamine N-methyltransferase): implicated, IAGP PMID:19025430
- SELP (selectin P): implicated, IAGP PMID:12929084
- CMA1 (chymase 1): implicated, IAGP PMID:16134991
- IL4R (interleukin 4 receptor): implicated, IAGP PMID:9392697
- CTSE (cathepsin E): implicated via orthology, IEA based on Ctse (Mmu)
- TLR8 (toll like receptor 8): implicated, IAGP PMID:18682521
- IL25 (interleukin 25): marker, IEP PMID:23657503
- TNFAIP6 (TNF alpha induced protein 6): marker, IEP PMID:16650051
- IL13 (interleukin 13): marker, IEP PMID:16672002 | implicated, IAGP PMID:23317483; IAGP PMID:21913997; IAGP PMID:10887320 | implicated via orthology, IEA based on Il13 (Mmu)
- CD40 (CD40 molecule): marker, IEP PMID:18693155
- CCR2 (C-C motif chemokine receptor 2): marker, IEP PMID:15370700
- RNASE3 (ribonuclease A family member 3): marker, IEP PMID:8448682

Shown not to apply (7):
- SPINK5 : not implicated, IAGP PMID:14551605; IAGP PMID:21585560
- NAT2 : not implicated, IAGP PMID:14528063
- VDR : not implicated, IAGP PMID:23034014
- FLG : not implicated, IAGP PMID:34407261
- NPSR1 (neuropeptide S receptor 1): not implicated, IAGP PMID:15990798
- IL18 : not implicated, IAGP PMID:22840759
- BDNF : not implicated, IAGP PMID:19038326
